Transcription factor: FOXS1 (forkhead box S1)
Species: Homo sapiens
Database: TransmiR v3, ChIP-seq

Level 1: binding at a predicted promoter (4):
- hsa-mir-12136
- hsa-mir-3185
- hsa-mir-4804
- hsa-mir-7-3
